Set: NALM1 HAEMATOPOIETIC AND LYMPHOID TISSUE
Species: Homo sapiens
Database: Enrichr library Cancer Cell Line Encyclopedia
Set type: genes highly expressed in a cancer cell line relative to other lines
Resource: https://portals.broadinstitute.org/ccle/home

Genes (224):
ABCA9, ABCD4, AHSA2P, ANGPTL6, ANKRD13D, ANKRD26P3, ANP32A-IT1, APBB1IP, ARID5A, ARL11, ARMH1, ARPP21, ATF5, ATP4B, ATRNL1, BACH2, BEST3, BLNK, BMP2K, C19orf18, C1orf54, C3orf62, CAPSL, CARINH, CARNS1,
CCDC81, CD19, CD22, CD52, CD72, CD79B, CDK9, CEACAM21, CELF6, CIAO3, CLEC11A, CLEC2D, CLECL1, CMAHP, CMTM2, CNOT8, CTSG, DCANP1, DDN, DENND3, DNTT, DOK3, DRAXIN, EBF1, EFCAB5,
ERG, EVI2B, FAM184B, FAM30A, FBXW4P1, FHIT, FLJ35816, FLJ38379, FLT3, FPGS, GAB1, GAB3, GBA3, GBP4, GIMAP4, GIMAP6, GPR18, GRK2, GUSBP11, H2BC3, H4C1, HCG22, HCG26, HCG27, HECW1-IT1,
HESX1, HIVEP2, HLA-DOA, HLX, HMHB1, HPS4, HSH2D, IGHD, IGHM, IGHV1-69, IGHV3-23, IGHV3-9, IGLL1, INSC, IRAG2, IRGM, KANK3, KCNA5, KCNMB1, KLHDC1, LCN10, LDLRAD4, LEF1, LEMD3, LILRA2,
LINC00427, LINC00528, LINC02909, LOC100128751, LOC100129387, LOC100130275, LOC100130458, LOC100130503, LOC100131096, LOC100133039, LOC100505564, LOC100505906, LOC100506459, LOC100506606, LOC100506972, LOC100507049, LOC100507140, LOC100507193, LOC100507266, LOC100507322, LOC100652768, LOC154822, LOC283693, LOC284385, LOC284749,
LOC400238, LOC400752, LOC641518, LOC728175, LRRC70, LYL1, MIR600HG, MPO, MT1G, MYOCD, MYRIP, MZB1, N4BP2L2-IT2, NIBAN3, NKAIN4, NKG7, NLRP12, NME8, OSCAR, P2RX1, PABIR3, PAN3, PAN3-AS1, PARP15, PCDH12,
PDE4A, PGGHG, PITPNM2, PLEKHG4B, PRRT2, PTK2B, QRSL1, RAG1, RAG2, RASD1, RCSD1, RPTOR, RRN3P3, RSBN1, S1PR4, SCARF1, SCARNA17, SCML4, SEMA6C, SERHL2, SH2D3C, SH2D4B, SLC22A16, SLC26A9, SNX32,
SOCS2, SPACDR, SPATA42, SPTA1, STAC3, STARD9, STIM2, STK38, TAFA1, TAS2R5, TASL, TBC1D10C, TBC1D14, TBX21, TBXAS1, TCL1A, TCL1B, TCL6, TMEM221, TMIE, TOP2B, TSC22D4, TSGA10, TSPOAP1, TTC7A,
TTF1, UBQLNL, VENTX, VPREB1, VPREB3, VWCE, WDR86, WT1-AS, XPNPEP2, YJEFN3, YPEL1, ZAP70, ZC3H12D, ZCCHC7, ZNF22-AS1, ZNF276, ZNF491, ZNF497, ZNF501, ZNF548, ZNF69, ZNF70, ZNF763, ZNF771
